Organism: Bos taurus
Source: Gene Ontology annotations
Aspect: biological process
Evidence codes: IEA electronic annotation

Genes annotated directly (3):
- PROX1 (prospero homeobox 1): involved in, IEA
- ENG (endoglin): involved in, IEA
- CHRD (chordin): involved in, IEA

Further genes annotated to more specific terms (2):
NOTCH1, TBX20

GO term: venous blood vessel morphogenesis
The process in which the anatomical structures of venous blood vessels are generated and organized. Veins are blood vessels that transport blood from the body and its organs to the heart.
Identifier: GO:0048845
Synonyms: venous morphogenesis
Parent terms: is a blood vessel morphogenesis; part of venous blood vessel development
Child terms with annotated genes: coronary vein morphogenesis (1); pulmonary vein morphogenesis (1)
